Signature: Leukemia_Dufour10_82genes
Species: Homo sapiens
Database: GeneSigDB
Description: Table A3. List of 82 Affymetrix Probe Sets That Are Differentially Expressed in Patients With CN-AML With biCEBPA Mutations Compared With Patients With moCEBPA Mutation  Ordered by the Fold Change Between Patients With biCEBPA and moCEBPA
Tissue: Leukemia
Study organism: Human
Platform: affy_U133A
Source paper: PMID 20038735, TableA31

Genes (79):
SOCS2 PPBP CCNA1 HIRA CD52 SCHIP1 TMEM14A DLK1 BEX3 ZFP36L2 PNMA1 TUBB6 FAM30A LGALS3BP CD1C TRH ETS2 CLC EPX HOXA10 PAM HOXA5 CHST12 GCH1 PRG2
S100A8 RTN3 CPA3 S100B TSPO BASP1 CHI3L1 CD34 ATP8B4 DDIT4 HOXB6 KLF10 MEST PRKAR2B ALOX5AP ANPEP SPINK2 SYNE3 CLK1 STAB1 GABARAPL2 SPINT2 MS4A6A COL4A5 AP2B1
CSTB ALOX5 HOXA9 PLEKHF2 BEX4 CD9 HK1 DSTN H2BC21 CEACAM6 LTB SNX10 VNN1 RNASE2 ANXA6 ADGRE5 HOXB2 JCHAIN CYTL1 DGAT1 EPS8 POU4F1 DEFA4 STK17B IGFBP7
NDFIP1 RNASE6 IGHM BCL2A1
